# TG(20:3n6/20:0/22:5(4Z,7Z,10Z,13Z,16Z))

Organism: Homo sapiens
Source: Harmonizome dataset HMDB Metabolites of Enzymes
Set type: metabolite
Association: protein-metabolite associations by manual literature curation
Measurement: association by literature curation

Genes (34):
- MGLL (monoglyceride lipase)
- LIPG (lipase G, endothelial type)
- LIPC (lipase C, hepatic type)
- MOGAT1 (monoacylglycerol O-acyltransferase 1)
- LIPE (lipase E, hormone sensitive type)
- P4HB (prolyl 4-hydroxylase subunit beta)
- DGAT2 (diacylglycerol O-acyltransferase 2)
- PNLIPRP2 (pancreatic lipase related protein 2 (gene/pseudogene))
- CPT1B (carnitine palmitoyltransferase 1B)
- CES1 (carboxylesterase 1)
- SLC27A1 (solute carrier family 27 member 1)
- CD36 (CD36 molecule (CD36 blood group))
- MOGAT2 (monoacylglycerol O-acyltransferase 2)
- MTTP (microsomal triglyceride transfer protein)
- CEL (carboxyl ester lipase)
- PLB1 (phospholipase B1)
- MOGAT3 (monoacylglycerol O-acyltransferase 3)
- CPT1A (carnitine palmitoyltransferase 1A)
- APOC3 (apolipoprotein C3)
- LPL (lipoprotein lipase)
- APOA1 (apolipoprotein A1)
- CETP (cholesteryl ester transfer protein)
- LIPF (lipase F, gastric type)
- PNLIPRP1 (pancreatic lipase related protein 1)
- APOE (apolipoprotein E)
- APOA4 (apolipoprotein A4)
- APOB (apolipoprotein B)
- LIPA (lipase A, lysosomal acid type)
- PNLIP (pancreatic lipase)
- PNPLA4 (patatin like domain 4, phospholipase and triacylglycerol lipase)
- APOA5 (apolipoprotein A5)
- PNPLA3 (patatin like domain 3, 1-acylglycerol-3-phosphate O-acyltransferase)
- CPT2 (carnitine palmitoyltransferase 2)
- DGAT1 (diacylglycerol O-acyltransferase 1)

Link: http://www.hmdb.ca/metabolites/HMDB53705
